Gene list: PMC8236887-Table 3.XLSX-down-hubgenes-Supplementary Table 3 The Down-Regulated Central Genes
Species: Homo sapiens
Database: Enrichr library Rummagene signatures
Study: PMC8236887
Set type: gene sets mined from supplementary tables of open-access papers
Resource: https://rummagene.com/

Labelled down (12):
- ATP5F1B (ATP synthase F1 subunit beta)
- SYP (synaptophysin)
- SLC32A1 (solute carrier family 32 member 1)
- PSMD14 (proteasome 26S subunit, non-ATPase 14)
- GAD2 (glutamate decarboxylase 2)
- VDAC1 (voltage dependent anion channel 1)
- BDNF (brain derived neurotrophic factor)
- SNAP25 (synaptosome associated protein 25)
- GRIN2A (glutamate ionotropic receptor NMDA type subunit 2A)
- SYT1 (synaptotagmin 1)
- GABRG2 (gamma-aminobutyric acid type A receptor subunit gamma2)
- DLD (dihydrolipoamide dehydrogenase)
